Organism: Homo sapiens
Source: Gene Ontology annotations
Aspect: biological process
Evidence codes: IDA direct assay; IEA electronic annotation; ISS sequence or structural similarity

Genes annotated directly (3):
- DPM1 (dolichyl-phosphate mannosyltransferase subunit 1, catalytic): involved in, IDA PMID:10835346; ISS
- DPM3 (dolichyl-phosphate mannosyltransferase subunit 3, regulatory): involved in, IDA PMID:10835346
- DPM2 (dolichyl-phosphate mannosyltransferase subunit 2, regulatory): involved in, IDA PMID:10835346; IEA

GO term: dolichol phosphate mannose biosynthetic process
The chemical reactions and pathways resulting in the formation of dolichol phosphate mannose.
Identifier: GO:0180047
Synonyms: Dol-P-Man biosynthesis; dolichol phosphate mannose biosynthesis; dolichol-P-mannose biosynthesis
Parent terms: is a phospholipid biosynthetic process; is a glycolipid biosynthetic process; is a terpenoid biosynthetic process
